Organism: Homo sapiens
Source: Harmonizome dataset InterPro Predicted Protein Domain Annotations
Set type: protein domain
Association: protein-protein domain associations by sequence similarity to domain signatures
Measurement: association by computational motif search

Genes (12):
- ADGRB2 (adhesion G protein-coupled receptor B2)
- ADGRL3 (adhesion G protein-coupled receptor L3)
- ADGRE3 (adhesion G protein-coupled receptor E3)
- CELSR1 (cadherin EGF LAG seven-pass G-type receptor 1)
- ADGRF3 (adhesion G protein-coupled receptor F3)
- ADGRL1 (adhesion G protein-coupled receptor L1)
- ADGRB3 (adhesion G protein-coupled receptor B3)
- CELSR3 (cadherin EGF LAG seven-pass G-type receptor 3)
- ADGRL2 (adhesion G protein-coupled receptor L2)
- ADGRL4 (adhesion G protein-coupled receptor L4)
- ADGRB1 (adhesion G protein-coupled receptor B1)
- CELSR2 (cadherin EGF LAG seven-pass G-type receptor 2)

Gene set: Domain of unknown function DUF3497
Link: https://www.ebi.ac.uk/interpro/entry/IPR022624
